Curated Gene Ontology annotations of one organism
Evidence codes: ISS sequence or structural similarity

mitochondrial inner membrane (cellular component, GO:0005743)
- MT-CYB (Cytochrome b): located in, ISS

Organism: Eryx miliaris
